# developmental delay and seizures with or without movement abnormalities

Organism: Rattus norvegicus
Source: Alliance of Genome Resources disease annotations
Evidence codes: IEA electronic annotation

A syndromic intellectual disability characterized by global developmental delay, variable intellectual disability, and early-onset seizures with a myoclonic component that has material basis in heterozygous mutation in the DHDDS gene on chromosome 1p36.

Associated genes (1):
- Dhdds (dehydrodolichyl diphosphate synthase subunit): implicated via orthology, IEA based on DHDDS (Hsa)

Identifier: DOID:0080473
Synonyms: DEDSM
Parent terms: is a autosomal dominant disease; is a syndromic intellectual disability; is a epilepsy
